# Lsm1-7-Pat1 complex

Organism: Bos taurus
Source: Gene Ontology annotations
Aspect: cellular component
Evidence codes: IBA biological aspect of ancestor

A conserved, heteroheptameric, cytoplasmic protein complex composed of Lsm1, Lsm2, Lsm3, Lsm4, Lsm5, Lsm6, Lsm7, and Pat1, or orthologs thereof, that shows a strong binding preference for oligoadenylated RNAs over polyadenylated RNAs. May bind further associated proteins. Facilitates the deadenylation-dependent decapping of mRNA in the P-body thereby regulating mRNA decay and subsequent degradation by the 5' to 3' pathway.

Genes annotated directly: part of, IBA (4):
LSM1, LSM3, LSM5, LSM7

Identifier: GO:1990726
Parent terms: is a Sm-like protein family complex
